Lymphoma, Large-Cell, Follicular
Homo sapiens, DisGeNET, all sources

UMLS: C0079745
Class: Neoplastic Process

Score 0.3 or more (15):
- BCL2 (BCL2 apoptosis regulator)
- MTHFR (methylenetetrahydrofolate reductase)
- MYD88 (MYD88 innate immune signal transduction adaptor)
- ATP6V1B2 (ATPase H+ transporting V1 subunit B2)
- ATP6AP1 (ATPase H+ transporting accessory protein 1)
- CREBBP (CREB binding lysine acetyltransferase)
- EBF1 (EBF transcription factor 1)
- EZH2 (enhancer of zeste 2 polycomb repressive complex 2 subunit)
- KDSR (3-ketodihydrosphingosine reductase)
- IFNA2 (interferon alpha 2)
- MTR (5-methyltetrahydrofolate-homocysteine methyltransferase)
- TNFAIP3 (TNF alpha induced protein 3)
- TYMS (thymidylate synthetase)
- KMT2D (lysine methyltransferase 2D)
- RRAGC (Ras related GTP binding C)

Score below 0.1, mostly text-mined (138):
MS4A1, CD19, KRT20, BCL6, TP53, IL10, CCND1, IGH, IL2, GSTP1, MYC, MAPK1, CDR3, SMUG1, CDKN2A, CCR5, CRK, MAPK14, GSTM1, IL4, RIT1, TNF, AIMP2, GRAP2, AHSA1,
RNF19A, POLDIP2, CD274, RTEL1, CCR2, ALDH1A1, ALK, ANXA1, ANXA5, FAS, ARG1, ARR3, ATM, BRAF, BTK, CASP1, CASR, CD14, CD37, CD40LG, CD59, CD70, CDC25A, CDK2, CDKN1B,
CDKN2C, CFL1, CMA1, CXADR, CYP2C9, FCN2, FLT4, GCHFR, GSTT1, TNC, IFI27, IGL, IL9, IL12A, IRF4, KIT, RPSA, LEP, LGALS3, MNAT1, NCF4, PCNA, ABCB1, PIM1, PRKAR1A,
PSMD7, PSMD9, NECTIN2, CXCL12, PMEL, STIL, SLC16A1, SPG7, TGFB1, TIA1, TLR1, TLR2, TNFRSF1A, TRAF6, UBE2I, VEGFA, MAFK, NCOA3, TP63, CES2, CDK5R1, ARHGEF2, EEF1E1, NR1I3, HDAC6,
ZNF197, TRIM13, RABEPK, LANCL1, CIB1, ZNRD2, DCTN6, EBNA1BP2, HPGDS, MCAT, MCTS1, FOXP3, TMED7, LEF1, ATRAID, TLR9, LAMTOR1, CCAR1, AICDA, RNF34, HAVCR2, PWWP3A, TSLP, MTDH, CDCA5,
TPPP2, TXLNA, TIGIT, ARMH1, TICAM2, MIR155, CXADRP1, TMED7-TICAM2, H3P12, UPK3B, H3P23, H3P28, H3P10
